GO term: cellular response to oxidative stress
Species: Dictyostelium discoideum
Database: Gene Ontology annotations
Description: Any process that results in a change in state or activity of a cell (in terms of movement, secretion, enzyme production, gene expression, etc.) as a result of oxidative stress, a state often resulting from exposure to high levels of reactive oxygen species, e.g. superoxide anions, hydrogen peroxide (H2O2), and hydroxyl radicals.
Identifier: GO:0034599
Parent terms: is a response to oxidative stress; is a cellular response to chemical stress
Child terms with annotated genes: cellular response to reactive oxygen species (18)
Aspect: biological process
Evidence codes: IBA biological aspect of ancestor; IDA direct assay; IEA electronic annotation

Genes annotated directly (6):
- adcA (FYVE-type zinc finger-containing protein): involved in, IDA PMID:24267687
- DDB_G0277307 (peptidase S16, Lon protease family protein): involved in, IEA
- DDB_G0278063 (peptidase S16, Lon protease family protein): involved in, IEA
- DDB_G0283759 (hypothetical protein): involved in, IEA
- DDB_G0291366 (hypothetical protein): involved in, IEA; IBA
- prdx5 (hypothetical protein): involved in, IEA; IBA

Genes annotated directly: involved in, IBA (17):
DDB_G0268192 DDB_G0269256 DDB_G0269260 DDB_G0269270 DDB_G0269392 DDB_G0271084 DDB_G0272280 DDB_G0275755 DDB_G0276579 DDB_G0279949 DDB_G0279951 DDB_G0279973 DDB_G0283649 DDB_G0285273 DDB_G0291145 grxA gsr

Further genes annotated to more specific terms (18):
pARTf adprt4 adprt1A sodA sod2 trrA sodF sodD sodB DDB_G0286613 adprt3 pARTg adprt1B sodC DDB_G0277349 DDB_G0289141 ccs sodE
